Set: ATP11A-AS1
Species: Homo sapiens
Database: Enrichr library lncHUB lncRNA Co-Expression
Set type: genes whose expression correlates most with the named gene across public RNA-seq samples
Resource: https://amp.pharm.mssm.edu/lnchub/

Genes (100):
TAS2R13, BIRC6, TAS2R46, CCDC7, GPR52, SPDYE1, ZNF493, KIAA0825, ZBTB37, SFT2D2, HAPSTR1, KCNRG, GDAP2, LCOR, USP34, ATM, OCLM, TYW5, VMP1, ANKRD36B, BRWD1, ZNF852, N4BP2L2, TAS2R43, ANKRD36,
INO80D, ANKRD36C, GPR18, POU5F2, KMT2C, UBN2, VPS13C, RC3H1, VPS13A, ZDHHC21, BAZ2B, TAS2R3, RO60, SPDYE6, ZNF808, ADAM20, ZNF484, AGO3, SPDYE5, MAP3K2, GPR82, ZNF460, NUFIP2, ANKAR, ZNF81,
MON2, BDP1, ANKRD61, SPDYE2, TAS2R19, SNX13, DGKH, GCNT7, TAS2R20, ANKRD44, TNRC6B, ZNF207, TET2, EBLN2, WFDC13, HYCC2, NKTR, INTS6, SLFN12L, CHD9, TAS2R50, TAS2R4, ATAD2B, SREK1, SPDYE16,
TAS2R31, PHC3, SPDYE2B, IL5, ZBED6, NFAT5, C11orf65, USP45, BTBD18, SPATA31G1, ZNF124, PUS7L, TAS2R30, ZNF141, RBM12B, TRIM13, MBD5, SMG1, VPS13B, SHPRH, WDR74, ZNF451, NOTCH2NLA, HELZ, ARL13A
